Organism: Rattus norvegicus
Source: Alliance of Genome Resources disease annotations
Further genes annotated only to more specific terms: 301
Evidence codes: IEA electronic annotation

Associated genes (5):
- Gpaa1 (glycosylphosphatidylinositol anchor attachment 1): implicated via orthology, IEA based on GPAA1 (Hsa)
- Lama1 (laminin subunit alpha 1): implicated via orthology, IEA based on LAMA1 (Hsa)
- Mab21l1 (mab-21 like 1): implicated via orthology, IEA based on MAB21L1 (Hsa)
- Pigk (phosphatidylinositol glycan anchor biosynthesis, class K): implicated via orthology, IEA based on PIGK (Hsa)
- Zfp423 (zinc finger protein 423): implicated via orthology, IEA based on Zfp423 (Mmu)

Disease: cerebellar disease
A brain disease that is characterized by damage to brain substance located in cerebellum; has symptom ataxia, has symptom dysarthria, and has symptom cerebellar cognitive affective syndrome.
Identifier: DOID:2786
Synonyms: cerebellar diseases; Cerebellar Disorder; cerebellar disorders; Cerebellar Dysfunction; Cerebellar Dysfunctions; Cerebellar Syndrome
Parent terms: is a brain disease
Child terms with annotated genes: L-2-hydroxyglutaric aciduria (1); Joubert syndrome (40); pontocerebellar hypoplasia (28); cerebellar hypoplasia (11); leukodystrophy and cerebellar atrophy (1); Dandy-Walker syndrome (9); primary cerebellar degeneration (216)
